positive regulation of heart growth (GO:0060421)
Homo sapiens, miEAA, GO Annotations indirect mature

microRNAs (149):
- hsa-miR-4252
- hsa-miR-3692-3p
- hsa-miR-6720-5p
- hsa-miR-489-3p
- hsa-miR-7703
- hsa-miR-5696
- hsa-miR-5006-5p
- hsa-miR-4712-3p
- hsa-miR-1266-3p
- hsa-miR-4306
- hsa-miR-4501
- hsa-miR-6512-3p
- hsa-miR-6856-5p
- hsa-miR-466
- hsa-miR-3150b-3p
- hsa-miR-212-5p
- hsa-miR-371b-5p
- hsa-miR-3189-3p
- hsa-miR-766-3p
- hsa-miR-4764-3p
- hsa-miR-4478
- hsa-miR-877-3p
- hsa-miR-1236-3p
- hsa-miR-4793-3p
- hsa-miR-4793-5p
- hsa-miR-4301
- hsa-miR-670-5p
- hsa-miR-335-3p
- hsa-miR-1265
- hsa-miR-483-3p
- hsa-miR-500b-3p
- hsa-miR-6777-3p
- hsa-miR-668-3p
- hsa-miR-198
- hsa-miR-3613-3p
- hsa-miR-371a-5p
- hsa-miR-6884-5p
- hsa-miR-6509-3p
- hsa-miR-508-5p
- hsa-miR-612
- hsa-miR-148b-3p
- hsa-miR-3123
- hsa-miR-6758-5p
- hsa-miR-661
- hsa-miR-1827
- hsa-miR-215-5p
- hsa-miR-377-3p
- hsa-miR-3685
- hsa-miR-372-5p
- hsa-miR-181a-5p
- hsa-miR-191-5p
- hsa-miR-4445-3p
- hsa-miR-891b
- hsa-miR-520h
- hsa-miR-373-5p
- hsa-miR-212-3p
- hsa-miR-494-3p
- hsa-miR-562
- hsa-miR-642a-5p
- hsa-miR-3156-3p
- hsa-miR-548u
- hsa-miR-1292-3p
- hsa-miR-1255a
- hsa-miR-4445-5p
- hsa-miR-4666a-5p
- hsa-miR-532-3p
- hsa-miR-4432
- hsa-miR-4784
- hsa-miR-21-5p
- hsa-miR-486-5p
- hsa-miR-196a-3p
- hsa-miR-498-5p
- hsa-miR-4649-3p
- hsa-miR-297
- hsa-miR-8068
- hsa-miR-6507-3p
- hsa-miR-3924
- hsa-miR-5189-5p
- hsa-miR-6849-3p
- hsa-miR-579-3p
- hsa-miR-2276-5p
- hsa-miR-7161-5p
- hsa-miR-302d-5p
- hsa-miR-877-5p
- hsa-miR-665
- hsa-miR-939-3p
- hsa-miR-5589-3p
- hsa-miR-574-5p
- hsa-miR-1255b-5p
- hsa-miR-6888-5p
- hsa-miR-888-5p
- hsa-miR-940
- hsa-miR-5003-5p
- hsa-miR-185-5p
- hsa-miR-3187-5p
- hsa-miR-567
- hsa-miR-8070
- hsa-miR-192-5p
- hsa-miR-6808-5p
- hsa-miR-4755-3p
- hsa-miR-4787-3p
- hsa-miR-7160-5p
- hsa-miR-616-5p
- hsa-miR-1277-5p
- hsa-miR-520g-3p
- hsa-miR-635
- hsa-miR-4742-3p
- hsa-miR-15a-5p
- hsa-miR-6860
- hsa-miR-6892-3p
- hsa-miR-223-5p
- hsa-miR-6867-5p
- hsa-miR-2392
- hsa-miR-5011-5p
- hsa-miR-302b-5p
- hsa-miR-340-3p
- hsa-miR-4436b-5p
- hsa-miR-586
- hsa-miR-181a-2-3p
- hsa-miR-7152-5p
- hsa-miR-335-5p
- hsa-miR-5186
- hsa-miR-155-3p
- hsa-miR-3976
- hsa-miR-3929
- hsa-miR-1285-3p
- hsa-miR-190a-3p
- hsa-miR-3973
- hsa-miR-193a-5p
- hsa-miR-4644
- hsa-miR-4722-5p
- hsa-miR-2681-5p
- hsa-miR-510-3p
- hsa-miR-4637
- hsa-miR-193b-3p
- hsa-miR-548al
- hsa-miR-502-5p
- hsa-miR-6827-3p
- hsa-miR-8485
- hsa-miR-7159-3p
- hsa-miR-539-5p
- hsa-miR-16-5p
- hsa-miR-664b-3p
- hsa-miR-33a-3p
- hsa-miR-485-5p
- hsa-miR-6893-5p
- hsa-miR-499b-5p
- hsa-miR-6774-5p
- hsa-miR-675-3p
